# TBX4 (T-box transcription factor 4)

Organism: Homo sapiens
Source: ChEA3 tissue library, prostate
Content: genes co-expressed with the factor in samples of this tissue

Co-expressed genes (300):
AOC4P, SLN, PPP1R14A, CCDC178, SEL1L2, CES1P1, PSD, C7, RHOXF1, COX7A1, LGALS12, CIDEA, DEFB124, TSKS, RP11-578F21.6, BIRC7, GSTM1, CTD-2026G22.1, XPNPEP2, SLC39A12, INMT-MINDY4, SNCG, SLC5A7, SNX31, HAND1,
CTD-2587H24.4, CES5A, FABP4, HAS1, BTBD16, AC002985.3, CEACAM21, TBX20, KRT83, CTD-2528L19.4, RP5-874C20.8, IL13, PTGS1, CHURC1-FNTB, SPINK4, RP3-369A17.6, GLT1D1, EGFL6, FXYD6-FXYD2, S100A6, RNF112, CASR, PIWIL4, RSPO2, TNNT3,
ANGPTL5, IFFO1, VIP, BCO1, NT5C3AP1, RP11-244E17.1, MYO18B, MROH2A, CCDC69, HEPH, SKAP1, WDR49, TNNI2, VASP, DYNC1I1, REM1, MAMSTR, HCST, TH, RARRES2, AURKC, FHL1, SLC13A2, TOR1AIP1, SYN1,
PKIG, FXYD6, ARPC4-TTLL3, CES1, PPP1R36, ART5, GNA14, RIT2, IL34, HSPA12B, ATP13A4, NR1H4, PLAAT5, IGLV8-61, GFRA3, TMEM255A, TNNT2, PKHD1L1, TMEM132C, PKD2L1, TULP2, CH17-224D4.2, ZIM2, CSNK1A1P1, GAL3ST1,
SLC26A10P, GEM, TNFSF12, CD81, P2RX6, AC008074.1, ZFYVE21, CLU, CRB2, CPNE6, NYAP1, ARHGEF25, EVPLL, MFGE8, ZNF846, LGI4, FKBP7, PDK2, SEZ6L, SLC6A12, GAP43, SHD, KCNIP1, RBFOX3, BATF,
RASGEF1C, ABI3, HS3ST6, SH3GL1P3, SLC30A8, WSCD2, WASHC3, TSNAXIP1, DPEP2, DES, RAB23, ADGRB3, CTC-260E6.2, DNM1P46, SLC8A3, PSME1, RBP1, TYROBP, MYOM1, MYOZ1, NPAS1, COLEC10, IL11RA, PTPN5, TGFB1I1,
FLT3LG, GRIN3B, MYL6, CCDC198, AOC3, PPP1R12C, ZDHHC1, STX4, ASGR2, RNF122, SORCS1, BMPER, ZNF833P, RTN2, TDRD3, GSTM4, COL4A6, SMAD7, CCDC9, U2AF1L4, PRMT2, THPO, RNF130, RAB3IL1, CYYR1,
HOXB8, CD19, PLIN1, PTPRN, CUTC, LRRC34, ALKAL2, CTSF, SMTN, GPR34, CTF1, EBF3, CHRDL2, KCNN1, ALG1L1P, PDLIM7, TMEM176B, CALCOCO2, FAM149A, ADCY8, CCDC102A, C3, DIXDC1, TAC1, REEP2,
HLA-DRB1, TRPA1, ASB16, KAT8, NSMCE4A, MYL2, CHRDL1, RAP1A, NCAPH2, GRIK5, PMF1-BGLAP, MAP3K3, MTA3, PRX, HPD, RHOJ, OPTN, CPQ, SLC7A7, TLE5, MARK4, KCNJ12, ITGA7, PDZRN4, A2M,
KLHDC1, BAG2, EIF2D, SYS1-DBNDD2, ZHX1-C8orf76, GALNT15, MCOLN1, SLC2A4, FGF7, KAT5, DNAAF11, MILR1, DIRC3, LOC102724594, SCG5, STMN2, CPXM2, RUNDC3B, FAIM2, AC002310.11, HAAO, DTNA, TAS2R14, PDE1A, MYH11,
CRTAM, ARHGEF6, DENND2A, SPAG7, CCDC61, CATSPER3, BFSP1, BIVM-ERCC5, KIF25, ZNF222, LIX1L, PDE2A, TBC1D10A, TSPAN18, HLF, AMPH, HYI, SPI1, DRC10, HTRA1, EXOC3L4, PDCD1, ADAM33, KIAA1755, DYM,
SEPTIN4, RP11-793H13.10, RASGRP2, MTMR14, TCEA2, SLC2A8, SIGLEC1, AKAP6, FOLR2, SPON1, ARHGAP10, DYRK4, HCFC1R1, TERF2, MYLK, ANO4, ATRNL1, RP11-687F6.4, DBH, GLI1, HHEX, ODAD4, GFRA2, ARMCX1, GGTA1P
